GO term: prostaglandin-endoperoxide synthase activity
Species: Sus scrofa
Database: Gene Ontology annotations
Description: Catalysis of the reaction: (5Z,8Z,11Z,14Z)-eicosatetraenoate + AH2 + 2 O2 = A + H2O + prostaglandin H2.
Identifier: GO:0004666
Parent terms: is a oxidoreductase activity, acting on paired donors, with incorporation or reduction of molecular oxygen
Aspect: molecular function
Evidence codes: IBA biological aspect of ancestor; IEA electronic annotation

Genes annotated directly (3):
- PTGS2 (prostaglandin-endoperoxide synthase 2): enables, IEA; IBA
- CTHRC1 (collagen triple helix repeat containing 1): enables, IBA
- PTGS1 (prostaglandin-endoperoxide synthase 1): enables, IEA; IBA
